# small maxilla

Organism: Mus musculus
Source: Mouse Genome Informatics, Mammalian Phenotype annotations of single-gene genotypes

reduced size of the upper bony framework of the mouth where the superior teeth are held

Genes whose perturbation gives this phenotype (13):
- Gata3 (GATA binding protein 3): Gata3<tm1Gsv>/Gata3<tm1Gsv> PMID:34383890
- Tmem107 (transmembrane protein 107): Tmem107<tm1Lex>/Tmem107<tm1Lex> PMID:28954202
- Gja1 (gap junction protein, alpha 1): Gja1<tm1Kdr>/Gja1<tm1Kdr> PMID:11076975
- Sp8 (trans-acting transcription factor 8): Sp8<tm1Smb>/Sp8<tm1Smb> PMID:23872235
- Trp63 (transformation related protein 63): Trp63<tm1Fmc>/Trp63<tm1Fmc> PMID:10227294
- pad (paddle): pad/pad PMID:7183705
- Slc39a13 (solute carrier family 39 (metal ion transporter), member 13): Slc39a13<tm1Thir>/Slc39a13<tm1Thir> PMID:18985159
- Rogdi (rogdi homolog): Rogdi<tm1.2Ics>/Rogdi<tm1.2Ics> PMID:38172607
- Pkdcc (protein kinase domain containing, cytoplasmic): Pkdcc<tm1.1Mask>/Pkdcc<tm1.1Mask> PMID:19465597
- Dlx5 (distal-less homeobox 5): Dlx5<tm1Jlr>/Dlx5<tm1Jlr> PMID:10433912
- Rspo2 (R-spondin 2): Rspo2<tm1Nuv>/Rspo2<tm1Nuv> PMID:21237142
- Nedd4 (neural precursor cell expressed, developmentally down-regulated 4): Nedd4<Gt(XA209)Byg>/Nedd4<Gt(XA209)Byg> PMID:24080509
- sho (shorthead): sho/sho PMID:13893329

Further genes annotated to more specific terms (56):
- Alx1 (ALX homeobox 1)
- am (amputated)
- Arid5b (AT-rich interaction domain 5B)
- Arsb (arylsulfatase B)
- Bcl11b (B cell leukemia/lymphoma 11B)
- Bey (bulgy-eye)
- Bmp5 (bone morphogenetic protein 5)
- can (cartilage anomaly)
- Chst11 (carbohydrate sulfotransferase 11)
- Col2a1 (collagen, type II, alpha 1)
- Crebbp (CREB binding protein)
- Crkl (Crk like proto-oncogene, adaptor protein)
- E330023G01Rik (RIKEN cDNA E330023G01 gene)
- Fgf18 (fibroblast growth factor 18)
- Fgfr2 (fibroblast growth factor receptor 2)
- frg
- Fuz (fuzzy planar cell polarity protein)
- Gad1 (glutamate decarboxylase 1)
- Gas1 (growth arrest specific 1)
- Gli2 (GLI-Kruppel family member GLI2)
- Hnrnph2 (heterogeneous nuclear ribonucleoprotein H2)
- Hoxa3 (homeobox A3)
- Hras (Hras proto-oncogene, GTPase)
- Hyal2 (hyaluronoglucosaminidase 2)
- Ift140 (intraflagellar transport 140)
- Kcnj2 (potassium inwardly-rectifying channel, subfamily J, member 2)
- Kmt2d (lysine (K)-specific methyltransferase 2D)
- Lmna (lamin A)
- Ltbp1 (latent transforming growth factor beta binding protein 1)
- Ltbp3 (latent transforming growth factor beta binding protein 3)
- Memo1 (mediator of cell motility 1)
- Mir140 (microRNA 140)
- Mmp14 (matrix metallopeptidase 14 (membrane-inserted))
- Mmp2 (matrix metallopeptidase 2)
- Msx1 (msh homeobox 1)
- Npr2 (natriuretic peptide receptor 2)
- Pax7 (paired box 7)
- Pfas (phosphoribosylformylglycinamidine synthase (FGAR amidotransferase))
- Phex (phosphate regulating endopeptidase homolog, X-linked)
- Prdm16 (PR domain containing 16)
- Ptcra (pre T cell antigen receptor alpha)
- Rdns
- Satb2 (special AT-rich sequence binding protein 2)
- sbse
- Schip1 (schwannomin interacting protein 1)
- Sh3pxd2b (SH3 and PX domains 2B)
- Six1 (sine oculis-related homeobox 1)
- Sox11 (SRY (sex determining region Y)-box 11)
- Sox9 (SRY (sex determining region Y)-box 9)
- Tcof1 (treacle ribosome biogenesis factor 1)
- Tfap2a (transcription factor AP-2, alpha)
- Tiparp (TCDD-inducible poly(ADP-ribose) polymerase)
- Trps1 (transcriptional repressor GATA binding 1)
- Wdr19 (WD repeat domain 19)
- Zeb1 (zinc finger E-box binding homeobox 1)
- Zic3 (zinc finger protein of the cerebellum 3)

Identifier: MP:0004540
Synonyms: decreased maxilla size
Parent terms: is a abnormal maxilla morphology
Child terms with annotated genes: short maxilla (47); maxilla hypoplasia (13); narrow maxilla (3)
